Organism: Rattus norvegicus
Source: Gene Ontology annotations
Aspect: molecular function
Evidence codes: IBA biological aspect of ancestor; IEA electronic annotation; ISO sequence orthology; ISS sequence or structural similarity

Genes annotated directly (2):
- Gpr37: enables, IBA; IEA; ISO
- Gpr37l1: enables, ISO

Shown not to apply (1):
- Gpr37l1 : enables, ISS; ISO

GO term: prosaposin receptor activity
Combining with prosaposin to initiate a change in cell activity. Prosaposin is the glycoprotein precursor of four cleavage products (saposins A, B, C and D).
Identifier: GO:0036505
Synonyms: prosaposin-activated receptor activity
Parent terms: is a G protein-coupled receptor activity
